# DEL

Organism: Homo sapiens
Source: Harmonizome dataset CCLE Cell Line Gene Mutation Profiles
Set type: cell line
Association: gene-cell line associations by mutation of gene in cell line
Measurement: gene mutation by hybrid capture sequencing

Genes (33):
- TP53 (tumor protein p53)
- CREBBP (CREB binding lysine acetyltransferase)
- CDK13 (cyclin dependent kinase 13)
- NEDD9 (neural precursor cell expressed, developmentally down-regulated 9)
- CTBP2 (C-terminal binding protein 2)
- TPR (translocated promoter region, nuclear basket protein)
- NCOA3 (nuclear receptor coactivator 3)
- GPHN (gephyrin)
- DLC1 (DLC1 Rho GTPase activating protein)
- MAML3 (mastermind like transcriptional coactivator 3)
- RAC1 (Rac family small GTPase 1)
- LRP1B (LDL receptor related protein 1B)
- TNFRSF11B (TNF receptor superfamily member 11b)
- PSIP1 (PC4 and SRSF1 interacting protein 1)
- BCR (BCR activator of RhoGEF and GTPase)
- NCAM1 (neural cell adhesion molecule 1)
- ROR1 (ROR family WNT receptor 1)
- MYH1 (myosin heavy chain 1)
- MAP4K4 (mitogen-activated protein kinase kinase kinase kinase 4)
- PRKG1 (protein kinase cGMP-dependent 1)
- MAML2 (mastermind like transcriptional coactivator 2)
- ITPR2 (inositol 1,4,5-trisphosphate receptor type 2)
- LRP2 (LDL receptor related protein 2)
- CEP43 (centrosomal protein 43)
- PDE4DIP (phosphodiesterase 4D interacting protein)
- NEK3 (NIMA related kinase 3)
- ALPK2 (alpha kinase 2)
- TGS1 (trimethylguanosine synthase 1)
- TTN (titin)
- ILK (integrin linked kinase)
- LEMD1 (LEM domain containing 1)
- CHD1 (chromodomain helicase DNA binding protein 1)
- MYO3B (myosin IIIB)
